Clonic seizure
Homo sapiens, Human Phenotype Ontology gene annotations

A clonic seizure is a type of motor seizure characterized by sustained rhythmic jerking, that is regularly repetitive.

Identifier: HP:0020221
Parent terms: is a Motor seizure
Child terms with annotated genes: Focal clonic seizure (47); Generalized clonic seizure (38)

Genes with this phenotype in their diseases (35):
- ALDH7A1 (aldehyde dehydrogenase 7 family member A1): pyridoxine-dependent epilepsy caused by ALDH7A1 mutant (OMIM:266100, 6/6)
- ASNS (asparagine synthetase (glutamine-hydrolyzing)): congenital microcephaly - severe encephalopathy - progressive cerebral atrophy syndrome (OMIM:615574, 1/1)
- ATP1A2 (ATPase Na+/K+ transporting subunit alpha 2): developmental and epileptic encephalopathy 98 (OMIM:619605, 1/6)
- ATP6V0A1 (ATPase H+ transporting V0 subunit a1): developmental and epileptic encephalopathy 104 (OMIM:619970, 1/2)
- ATP6V1A (ATPase H+ transporting V1 subunit A): developmental and epileptic encephalopathy 93 (OMIM:618012, 1/4)
- CNKSR2 (connector enhancer of kinase suppressor of Ras 2): intellectual developmental disorder, X-linked, syndromic, Houge type (OMIM:301008, 1/1)
- COX11 (cytochrome c oxidase copper chaperone COX11): mitochondrial complex IV deficiency, nuclear type 23 (OMIM:620275, 1/2)
- CRELD1 (CRELD disulfide isomerase 1): Jeffries-Lakhani neurodevelopmental syndrome (OMIM:620771, 1/18)
- DENND5A (DENN domain containing 5A): developmental and epileptic encephalopathy, 49 (OMIM:617281, 2/3)
- DNM1 (dynamin 1): developmental and epileptic encephalopathy, 31B (OMIM:620352, 1/2)
- DOT1L (DOT1 like histone lysine methyltransferase): Nil-Deshwar neurodevelopmental syndrome (OMIM:621265, 1/1)
- GRIA2 (glutamate ionotropic receptor AMPA type subunit 2): neurodevelopmental disorder with language impairment and behavioral abnormalities (OMIM:618917, 3/28)
- GRIK2 (glutamate ionotropic receptor kainate type subunit 2): neurodevelopmental disorder with impaired language and ataxia and with or without seizures (OMIM:619580, 1/11)
- GTF3C3 (general transcription factor IIIC subunit 3): neurodevelopmental disorder with dysmorphic facies, brain anomalies, and seizures (OMIM:621201, 1/1)
- HCN1 (hyperpolarization activated cyclic nucleotide gated potassium channel 1): developmental and epileptic encephalopathy, 24 (OMIM:615871, 3/6)
- KCNH5 (potassium voltage-gated channel subfamily H member 5): developmental and epileptic encephalopathy 112 (OMIM:620537, 3/3)
- KIF5A (kinesin family member 5A): myoclonus, intractable, neonatal (OMIM:617235, 1/1)
- KIF5C (kinesin family member 5C): complex cortical dysplasia with other brain malformations 2 (OMIM:615282, 1/1)
- MCCC1 (methylcrotonyl-CoA carboxylase subunit 1): 3-methylcrotonyl-CoA carboxylase 1 deficiency (OMIM:210200, 1/1)
- MDGA2 (MAM domain containing glycosylphosphatidylinositol anchor 2): developmental and epileptic encephalopathy 122 (OMIM:621608, 1/1)
- NAGS (N-acetylglutamate synthase): hyperammonemia due to N-acetylglutamate synthase deficiency (OMIM:237310, 1/3)
- NAPB (NSF attachment protein beta): developmental and epileptic encephalopathy 107 (OMIM:620033, 1/1)
- PACS2 (phosphofurin acidic cluster sorting protein 2): developmental and epileptic encephalopathy, 66 (OMIM:618067, 2/13)
- PLPBP (pyridoxal phosphate binding protein): epilepsy, early-onset, vitamin B6-dependent (OMIM:617290, 1/7)
- PSAP (prosaposin): Gaucher disease due to saposin C deficiency (OMIM:610539, 1/1)
- RNH1 (ribonuclease/angiogenin inhibitor 1): encephalitis, acute, infection-induced, susceptibility to, 12 (OMIM:620461, 1/2)
- RNU2-2 (RNA, U2 small nuclear 2): developmental and epileptic encephalopathy 119 (OMIM:621304, 1/1)
- RNU5B-1 (RNA, U5B small nuclear 1): neurodevelopmental disorder with seizures and joint laxity (OMIM:621302, 1/4)
- SCN2A (sodium voltage-gated channel alpha subunit 2): episodic ataxia, type 9 (OMIM:618924, 1/4)
- SCN3A (sodium voltage-gated channel alpha subunit 3): epilepsy, familial focal, with variable foci 4 (OMIM:617935, 1/4)
- SCN8A (sodium voltage-gated channel alpha subunit 8): developmental and epileptic encephalopathy, 13 (OMIM:614558, 1/1)
- SPTBN1 (spectrin beta, non-erythrocytic 1): developmental delay, impaired speech, and behavioral abnormalities (OMIM:619475, 2/29)
- TBC1D24 (TBC1 domain family member 24): developmental and epileptic encephalopathy, 16 (OMIM:615338, 2/2)
- TPK1 (thiamin pyrophosphokinase 1): childhood encephalopathy due to thiamine pyrophosphokinase deficiency (OMIM:614458, 1/5)
- UGGT1 (UDP-glucose glycoprotein glucosyltransferase 1): Congenital disorder of glycosylation, type IICC (OMIM:621381, 4/4)

Further genes annotated to more specific terms (60):
GABBR2, UFSP2, KCNQ3, GABRG2, GLUL, PEX3, KCNA1, GRIN2A, SLC12A5, ST3GAL3, PEX1, SCN9A, RELN, PIGP, PLCB1, ADAM22, CACNA1E, GABRA1, PNKP, ARX, SMARCAL1, SLC25A22, ELFN1, TRIM8, CASK,
KCNT1, INPP4A, GNB1, KCNK4, GNAO1, RHOBTB2, CDKL5, MICAL1, DPM2, COQ4, SCN1A, PIGA, PCDH19, GLYCTK, CACNA2D1, NEUROD2, FRRS1L, SIK1, ACSF3, PIGQ, CUX2, KCNQ2, SLC32A1, DMXL2, SCN1B,
GRIN1, SATB1, PRRT2, WWOX, SRPX2, FZR1, LGI1, GRM7, PCDH12, ATP1A3
